# T cells, Large vessels

Organism: Mus musculus
Source: singleCellBase
Tissue: Large vessels

Markers, PMID 32166394 (4):
- Cd3d (CD3 antigen, delta polypeptide)
- Cd3g (CD3 antigen, gamma polypeptide)
- Gata3 (GATA binding protein 3)
- Rora (RAR-related orphan receptor alpha)

Papers: Cellular and Molecular Life Sciences
